Transcription factor: PRDM15 (PR/SET domain 15)
Species: Homo sapiens
Database: ChEA3 tissue library, heart
Content: genes co-expressed with the factor in samples of this tissue

Co-expressed genes (300):
ZFYVE26, ZNF236, TRAPPC10, HTT, ARHGEF11, NUP98, MTOR, SMYD4, THRAP3, ANKRD17, B3GALNT2, PHF12, DCAF1, DNAJC16, PAXIP1, MED12, ZNF621, SYNRG, FARP2, NOL9, TGFBRAP1, GON4L, ZNF7, ZXDC, MAP3K4,
ZNF746, DEPDC5, ZNF318, ZNF592, PARP11, NUP88, KANSL1, ZNF234, GNL3L, MTRR, INPP4A, THOC5, ECD, PARP6, UBE4A, HIPK1, UBR5, GEMIN5, GFOD2, MED1, ZZEF1, NOM1, GIGYF2, FAM193A, HUWE1,
PACRGL, ZNF557, RUFY2, ECPAS, PRPF8, RFFL, NCOA6, ZNF346, SECISBP2, SPTAN1, APPL2, CDK5RAP2, RBSN, PHF20, CHD8, IFT172, DNAH1, TRAPPC2, RNF111, GATAD2B, ETV3, CHD6, RAD54L2, UBR2, ZNF407,
GCN1, R3HDM1, RBBP5, UBE3C, TMCO6, CDK13, NCBP1, SEC24B, EMSY, MORN1, TNRC6A, KATNAL2, CEP89, ELP3, PRDM10, ATP6V0A2, MAPKAPK5, TERF2, TMEM131, SLC4A1AP, AREL1, ATG16L1, AFF1, BLTP2, TEP1,
DNHD1, TNKS, UPF2, ITSN1, ARHGEF7, SETD2, HDAC8, ERC1, TLK2, MED17, LATS1, ZNF101, UBN1, UTP20, GIT2, LEMD3, AMBRA1, SCAF8, USP45, TMCC1, ARNT, RABEP1, ARHGEF10, DROSHA, ZSCAN22,
RREB1, ANGEL2, PUM1, ZSCAN29, NUP153, C12orf43, TENT2, CHD2, SP1, CEP104, SENP5, ETV6, PKP4, MCM9, ZNF587, DZANK1, RFT1, UTP15, RBM28, RBM33, FBXO42, TIMM10B, LARS1, ZSCAN25, COG2,
TTC28, MAGI1, ANKFY1, S100PBP, SUPT20H, USP25, UTP25, ZNF426, ZCCHC14, CSPP1, BAZ1B, LMTK2, ANKRD27, WDFY2, NCOR1, LUZP1, DHX8, KMT2D, CLPB, DCLRE1C, PIK3C3, OXNAD1, HEATR5B, PARN, ALS2,
NOL8, HBS1L, OTUD4, HPS4, XPO7, DYRK1A, ZFYVE9, KIN, IPO8, ZFC3H1, GPATCH8, POLR1B, ZNF445, SNIP1, PUS10, COG3, RNF34, UBE4B, ARFGEF2, GBF1, TBP, ZNF623, WDR27, MED23, SPEN,
P2RX4, ZSCAN20, TRMT10B, OTULIN, HYKK, UGGT1, TPP2, HACE1, TRIT1, COP1, SZT2, SPG11, MAK16, PIP5K1A, FRRS1, STRN3, FMNL3, NSMAF, HIVEP1, ATXN2, CYB5R5, PHLPP2, KLC1, RELCH, ZNF562,
PMS2, UBN2, PAN3, CRACR2A, STK35, UNC13B, ZNF532, NUP160, IKBKB, PDE8A, ZNF510, IFT54, ZNF782, CRKL, ZNF250, NUP188, MSANTD2, PTPN14, NAPG, CEP112, CTCF, DNAJC24, CHAF1B, USP4, NR2C2,
MIA3, DNAJC13, PCDHGB7, TAF2, ZNF568, TCHP, MDM4, TTC13, ASH1L, AHCTF1, SLC35D1, NUB1, CAMSAP2, HAUS8, ZNF530, NAA16, INTS8, BRAP, PHF21A, DDHD2, RBM26, CMSS1, TMEM131L, CAMSAP1, KLHL18,
RFX7, ZNF45, ZNF135, DCTN4, BRD10, AKAP8, ZNF431, NIPBL, OXSR1, DDX55, GOLGA1, ZNF143, SEC16A, PDCD11, TTC17, CBLL1, LSG1, GLG1, SENP2, RP11-449H3.3, HIF1AN, ICE1, FOXJ3, TAMM41, LUC7L
